microRNA set: beta-galactosyl-N-acetylglucosaminylgalactosylglucosyl-ceramide beta-1,3-acetylglucosaminyltransferase activity (GO:0008457)
Species: Mus musculus
Database: miEAA, GO Annotations indirect mature

microRNAs (6):
mmu-miR-677-5p mmu-miR-101a-3p mmu-miR-124-3p mmu-miR-101b-3p mmu-miR-24-3p mmu-miR-3106-5p
